# PD232319

Organism: Homo sapiens
Source: Probes & Drugs

Targets (10):
- KMT2A (lysine methyltransferase 2A): biochemical pActivity 4.4
- PPARG (peroxisome proliferator activated receptor gamma): biochemical pActivity 6.1
- FFP: biochemical pActivity 4.2
- AMPC: biochemical pActivity 4.05
- NPC1 (NPC intracellular cholesterol transporter 1): biochemical pActivity 6.5
- POLB (DNA polymerase beta): biochemical pActivity 4.05
- RAB9A (RAB9A, member RAS oncogene family): biochemical pActivity 6.5
- MEN1 (menin 1): biochemical pActivity 4.4
- TGR: biochemical pActivity 4.65
- RORC (RAR related orphan receptor C): biochemical pActivity 4.95
